Organism: Caenorhabditis elegans
Source: WormEnrichr library Anatomy AutoRIF Predicted zscore
Set type: genes predicted for the term from their co-expression with genes already linked to it

Genes (200):
abts-3 acy-1 acy-3 aex-3 apa-2 apl-1 asd-2 atgp-1 B0198.3 bam-2 bug-1 C02B10.3 C11E4.6 C14A4.12 C26D10.6 C29H12.6 C34F6.10 camt-1 ccb-1 cdh-1 cdk-14 ceh-18 cfi-1 che-12 che-3
clip-1 cmk-1 cpna-5 ctbp-1 deb-1 dep-1 dgk-1 DH11.5 dlk-1 dnbp-1 dyc-1 dys-1 efn-2 egl-15 egl-19 egl-30 egl-44 egl-8 eps-8 exc-5 exc-7 F10E7.9 F10G8.8 F14B8.5 F21D12.3
F25F8.1 F26F12.3 F28E10.1 F32B5.7 F33G12.6 F42C5.9 F43B10.1 F54E4.3 feh-1 fln-2 fmil-1 frm-3 fut-8 gar-3 gbb-1 gfrl-1 gid-2 gldi-9 gpa-7 H10E21.5 H11E01.3 hda-4 hif-1 hlb-1 hlh-30
inx-1 jac-1 jnk-1 jph-1 K05F1.6 K09F5.6 kcc-2 kin-1 kin-2 kin-29 klc-2 klp-3 klp-4 lad-2 ldb-1 lec-3 lev-10 lgc-39 lim-9 lin-14 lin-2 lin-59 lron-3 madd-2 madd-4
max-1 mig-39 mpz-1 mrp-1 ncx-2 nep-21 nhr-1 nhr-3 nlg-1 nlr-1 nrx-1 pat-2 pde-4 pef-1 pitp-1 plc-1 plx-2 prmn-1 ptl-1 ptp-1 ptp-3 qui-1 rbf-1 rgs-6 rhgf-1
rig-1 rig-3 rpm-1 rpy-1 rrc-1 sad-1 saeg-1 sem-4 set-30 shn-1 sipa-1 slo-1 sma-9 snf-11 soc-2 sorb-1 spc-1 spv-1 stn-1 sup-12 sup-37 syd-1 syg-1 T12A7.2 T13H5.1
T14B1.1 T23F2.2 T28D6.4 tag-278 tax-6 tmc-1 tmc-2 tmem-24 tns-1 tom-1 tpa-1 uig-1 unc-1 unc-10 unc-103 unc-104 unc-112 unc-13 unc-14 unc-18 unc-2 unc-36 unc-41 unc-43 unc-44
unc-49 unc-53 unc-64 unc-68 unc-7 unc-70 unc-73 unc-79 unc-80 unc-82 unc-83 unc-9 W03G11.4 W05F2.4 wdr-62 Y34B4A.4 Y43F8C.3 Y64G10A.7 Y97E10AR.1 zag-1 ZC190.4 zfh-2 ZK265.7 ZK287.1 zoo-1

Gene list: body wall
